Organism: Homo sapiens
Source: Enrichr library lncHUB lncRNA Co-Expression
Set type: genes whose expression correlates most with the named gene across public RNA-seq samples
Resource: https://amp.pharm.mssm.edu/lnchub/

Genes (100):
- AICDA (activation induced cytidine deaminase)
- AIM2 (absent in melanoma 2)
- APOBEC3D (apolipoprotein B mRNA editing enzyme catalytic subunit 3D)
- APOBEC3H (apolipoprotein B mRNA editing enzyme catalytic subunit 3H)
- ARHGAP25 (Rho GTPase activating protein 25)
- ARHGAP30 (Rho GTPase activating protein 30)
- BATF (basic leucine zipper ATF-like transcription factor)
- BLK (BLK proto-oncogene, Src family tyrosine kinase)
- BORCS8-MEF2B (BORCS8-MEF2B readthrough)
- CD19 (CD19 molecule)
- CD22 (CD22 molecule)
- CD27 (CD27 molecule)
- CD37 (CD37 molecule)
- CD40 (CD40 molecule)
- CD48 (CD48 molecule)
- CD53 (CD53 molecule)
- CD72 (CD72 molecule)
- CD74 (CD74 molecule)
- CD79A (CD79a molecule)
- CD79B (CD79b molecule)
- CD80 (CD80 molecule)
- CD83 (CD83 molecule)
- CLEC17A (C-type lectin domain containing 17A)
- CLECL1 (C-type lectin like 1)
- CNR2 (cannabinoid receptor 2)
- CORO1A (coronin 1A)
- CSK (C-terminal Src kinase)
- CXCR3 (C-X-C motif chemokine receptor 3)
- CXCR5 (C-X-C motif chemokine receptor 5)
- CXCR6 (C-X-C motif chemokine receptor 6)
- CYTIP (cytohesin 1 interacting protein)
- EBI3 (Epstein-Barr virus induced 3)
- FASLG (Fas ligand)
- FCRL3 (Fc receptor like 3)
- FCRL5 (Fc receptor like 5)
- FERMT3 (FERM domain containing kindlin 3)
- GNGT2 (G protein subunit gamma transducin 2)
- GTSF1L (gametocyte specific factor 1 like)
- HCLS1 (hematopoietic cell-specific Lyn substrate 1)
- HCST (hematopoietic cell signal transducer)
- HLA-DMA (major histocompatibility complex, class II, DM alpha)
- HLA-DOB (major histocompatibility complex, class II, DO beta)
- ICAM3 (intercellular adhesion molecule 3)
- IKZF3 (IKAROS family zinc finger 3)
- IL10RA (interleukin 10 receptor subunit alpha)
- IL12RB1 (interleukin 12 receptor subunit beta 1)
- IL21R (interleukin 21 receptor)
- IL2RA (interleukin 2 receptor subunit alpha)
- KBTBD8 (kelch repeat and BTB domain containing 8)
- KLHL6 (kelch like family member 6)
- KLRC4-KLRK1 (KLRC4-KLRK1 readthrough)
- KLRK1 (killer cell lectin like receptor K1)
- LAG3 (lymphocyte activating 3)
- LIMD2 (LIM domain containing 2)
- LPXN (leupaxin)
- LSP1 (lymphocyte specific protein 1)
- LTA (lymphotoxin alpha)
- LY9 (lymphocyte antigen 9)
- MAP4K1 (mitogen-activated protein kinase kinase kinase kinase 1)
- MCOLN2 (mucolipin TRP cation channel 2)
- MEF2B (myocyte enhancer factor 2B)
- MOB3A (MOB kinase activator 3A)
- MS4A1 (membrane spanning 4-domains A1)
- NCF1 (neutrophil cytosolic factor 1)
- NFKBIE (NFKB inhibitor epsilon)
- P2RY10 (P2Y receptor family member 10)
- PAX5 (paired box 5)
- PCED1B (PC-esterase domain containing 1B)
- PDCD1 (programmed cell death 1)
- PLA2G2D (phospholipase A2 group IID)
- POU2AF1 (POU class 2 homeobox associating factor 1)
- POU2F2 (POU class 2 homeobox 2)
- PRF1 (perforin 1)
- PSMB9 (proteasome 20S subunit beta 9)
- PTPN6 (protein tyrosine phosphatase non-receptor type 6)
- PTPRCAP (protein tyrosine phosphatase receptor type C associated protein)
- PYHIN1 (pyrin and HIN domain family member 1)
- RAC2 (Rac family small GTPase 2)
- RASAL3 (RAS protein activator like 3)
- RGS13 (regulator of G protein signaling 13)
- RHOH (ras homolog family member H)
- SASH3 (SAM and SH3 domain containing 3)
- SERPINA9 (serpin family A member 9)
- SHISAL2A (shisa like 2A)
- SIRPG (signal regulatory protein gamma)
- SLAMF6 (SLAM family member 6)
- SP140 (SP140 nuclear body protein)
- SPMIP7 (sperm microtubule inner protein 7)
- TIGIT (T cell immunoreceptor with Ig and ITIM domains)
- TLR10 (toll like receptor 10)
- TLR9 (toll like receptor 9)
- TNFRSF13B (TNF receptor superfamily member 13B)
- TNFRSF13C (TNF receptor superfamily member 13C)
- TNFRSF9 (TNF receptor superfamily member 9)
- VAV1 (vav guanine nucleotide exchange factor 1)
- WAS (WASP actin nucleation promoting factor)
- WDFY4 (WDFY family member 4)
- ZBTB32 (zinc finger and BTB domain containing 32)
- ZC3H12D (zinc finger CCCH-type containing 12D)
- ZNF831 (zinc finger protein 831)

Set: LINC02416
